Reduced kininogen activity
Homo sapiens, Human Phenotype Ontology gene annotations

Amount or activity of kininogen is below the lower limit of normal. Kininogen functions as a cofactor in the contact phase of the intrinsic blood coagulation cascade.

Identifier: HP:0005527
Synonyms: Fitzgerald factor deficiency; Kininogen deficiency; Williams factor deficiency; Williams-Fitzgerald-Flaujeac factor deficiency
Parent terms: is a Abnormal kinin-kallikrein system component activity; is a Abnormality of the intrinsic pathway

Genes with this phenotype in their diseases (1):
- KNG1 (kininogen 1): congenital high-molecular-weight kininogen deficiency (OMIM:228960)
